Organism: Rattus norvegicus
Source: miEAA, GO Annotations indirect mature

microRNAs (2):
- rno-miR-378a-3p
- rno-miR-378a-5p

microRNA set: lipid droplet organization (GO:0034389)
